Organism: Mus musculus
Source: Gene Ontology annotations
Aspect: biological process
Further genes annotated only to more specific terms: 636
Evidence codes: IBA biological aspect of ancestor; IDA direct assay; IEA electronic annotation

Genes annotated directly (4):
- Isg15 (ISG15 ubiquitin-like modifier): acts upstream of or within, IDA PMID:15485925 | involved in, IBA
- Uba7 (ubiquitin-like modifier activating enzyme 7): acts upstream of or within, IDA PMID:15485925
- Ube2l3 (ubiquitin-conjugating enzyme E2L 3): involved in, IEA
- Ube2l6 (ubiquitin-conjugating enzyme E2L 6): acts upstream of or within, IDA PMID:15485925 | involved in, IEA

Genes annotated directly: involved in, IBA (6):
Ubb, Nedd8, Rps27a, Ubc, Fau, Uba52

GO term: modification-dependent protein catabolic process
The chemical reactions and pathways resulting in the breakdown of a protein or peptide by hydrolysis of its peptide bonds, initiated by the covalent modification of the target protein.
Identifier: GO:0019941
Synonyms: modification-dependent protein breakdown; modification-dependent protein catabolism; modification-dependent protein degradation; modification-dependent proteolysis; modification-initiated protein catabolic process; modification-initiated protein catabolism
Parent terms: is a protein catabolic process; is a modification-dependent macromolecule catabolic process
Child terms with annotated genes: ubiquitin-dependent protein catabolic process (634); prenylated protein catabolic process (3); oxidation-dependent protein catabolic process (1)
